# learned vocalization behavior (GO:0098583)

Organism: Mus musculus
Source: miEAA, GO Annotations indirect mature

microRNAs (10):
mmu-miR-322-5p, mmu-miR-15b-5p, mmu-miR-15a-5p, mmu-miR-497a-5p, mmu-miR-16-5p, mmu-miR-503-5p, mmu-miR-712-5p, mmu-miR-3059-5p, mmu-miR-1907, mmu-miR-195a-5p
